Organism: Danio rerio
Source: FishEnrichr library Phenotype GeneRIF Predicted zscore
Set type: genes predicted for the term from their co-expression with genes already linked to it

Genes (81):
hes1, epas1b, lrp5, pkd2, il6st, meis1b, lama5, dysf, boc, myo1cb, myh10, cnn2, zeb2a, six1b, cdon, vgll4b, fgfr2, creb3l2, dusp6, apln, tgfb3, cyp26b1, foxo4, trpv4, mmp14b,
pou3f2b, foxc1a, itgb1a, col18a1a, macf1a, ccdc80, pdgfra, lfng, shox, myh11a, nr2f2, cdh2, s1pr1, gbx2, cav1, igf2b, f10, fzd2, rhoua, jam3b, dlx5a, msna, bmp10, hspa12b, adgra2,
foxc1b, srgap2, kank2, dlx1a, kdm6ba, spry4, cdh5, notch3, sele, pdgfrb, ednraa, tie1, yap1, kdr, gna12a, aqp8a.1, gsk3ba, flt1, fli1, mdka, notch1b, kdrl, ltbp3, itga2b, spns2,
vclb, slit3, angptl2b, crb3a, plod1a, hapln1a

Set: heart valve formation
